Phenotype: haploproficient (part 1 of 5)
Species: Saccharomyces cerevisiae S288C
Database: Saccharomyces Genome Database phenotype annotations
Description: The heterozygous diploid displays an increased growth rate relative to a diploid that is homozygous wild type at that locus.
Identifier: APO:0000330
Parent terms: is a fitness
Aspect: observable

Genes whose perturbation gives this phenotype (957):
- APL1: null, heterozygous diploid, competitive growth, conditions that mimic Phase II of a batch fermentation (equi PMID:24040173
- RPL35A: null, heterozygous diploid, competitive growth, conditions that mimic Phase II of a batch fermentation (equi PMID:24040173
- IRA2: null, heterozygous diploid, competitive growth, conditions that mimic Phase II of a batch fermentation (equi PMID:24040173
- RFS1: null, heterozygous diploid, competitive growth, turbidostat growth in FPM medium, Relative growth score: 0.0034 PMID:22244311
- YGL088W: null, heterozygous diploid, competitive growth, turbidostat growth in FPM medium, Relative growth score: 0.0049 PMID:22244311
- MMR1: null, heterozygous diploid, competitive growth, turbidostat growth in FPM medium, Relative growth score: 0.0053 PMID:22244311
- BRE2: null, heterozygous diploid, competitive growth, turbidostat growth in FPM medium, Relative growth score: 0.0057 PMID:22244311
- NOP6: null, heterozygous diploid, competitive growth, turbidostat growth in FPM medium, Relative growth score: 0.0062 PMID:22244311
- VHS1: null, heterozygous diploid, competitive growth, turbidostat growth in FPM medium, Relative growth score: 0.0061 PMID:22244311
- GPC1: null, heterozygous diploid, competitive growth, turbidostat growth in FPM medium, Relative growth score: 0.0119 PMID:22244311
- DGK1: null, heterozygous diploid, competitive growth, turbidostat growth in FPM medium, Relative growth score: 0.0047 PMID:22244311
- PAU7: null, heterozygous diploid, competitive growth, turbidostat growth in FPM medium, Relative growth score: 0.0051 PMID:22244311
- RSP5: null, heterozygous diploid, competitive growth, turbidostat growth in FPM medium, Relative growth score: 0.0082 PMID:22244311; null, heterozygous diploid, competitive growth, conditions that mimic Phase I of a batch fermentation (equiv PMID:24040173
- CDC5: null, heterozygous diploid, competitive growth, turbidostat growth in FPM medium, Relative growth score: 0.0064 PMID:22244311
- YPS7: null, heterozygous diploid, competitive growth, turbidostat growth in FPM medium, Relative growth score: 0.0024 PMID:22244311
- SNN1: null, heterozygous diploid, competitive growth, turbidostat growth in FPM medium, Relative growth score: 0.0037 PMID:22244311
- YIM1: null, heterozygous diploid, competitive growth, turbidostat growth in FPM medium, Relative growth score: 0.0043 PMID:22244311
- TFB6: null, heterozygous diploid, competitive growth, turbidostat growth in FPM medium, Relative growth score: 0.0051 PMID:22244311
- SCO1 (Cu-binding protein SCO1): null, heterozygous diploid, competitive growth, turbidostat growth in FPM medium, Relative growth score: 0.0036 PMID:22244311
- LIN1: null, heterozygous diploid, competitive growth, conditions that mimic Phase I of a batch fermentation (equiv PMID:24040173
- GTO3 (omega-class glutathione transferase): null, heterozygous diploid, competitive growth, conditions that mimic Phase II of a batch fermentation (equi PMID:24040173
- FUR4: null, heterozygous diploid, competitive growth, turbidostat growth in FPM medium, Relative growth score: 0.0034 PMID:22244311
- DSF2: null, heterozygous diploid, competitive growth, turbidostat growth in FPM medium, Relative growth score: 0.0066 PMID:22244311
- YBR012C: null, heterozygous diploid, competitive growth, turbidostat growth in FPM medium, Relative growth score: 0.0039 PMID:22244311
- AIP1: null, heterozygous diploid, competitive growth, turbidostat growth in FPM medium, Relative growth score: 0.0031 PMID:22244311
- YPR123C: null, heterozygous diploid, competitive growth, turbidostat growth in FPM medium, Relative growth score: 0.0032 PMID:22244311
- TRR1: null, heterozygous diploid, competitive growth, turbidostat growth in FPM medium, Relative growth score: 0.0072 PMID:22244311
- ZRG17: null, heterozygous diploid, competitive growth, turbidostat growth in FPM medium, Relative growth score: 0.0063 PMID:22244311
- HNM1: null, heterozygous diploid, competitive growth, turbidostat growth in FPM medium, Relative growth score: 0.0066 PMID:22244311
- PER33: null, heterozygous diploid, competitive growth, turbidostat growth in FPM medium, Relative growth score: 0.0102 PMID:22244311
- BMT6: null, heterozygous diploid, competitive growth, turbidostat growth in FPM medium, Relative growth score: 0.0075 PMID:22244311
- KAR5: null, heterozygous diploid, competitive growth, turbidostat growth in FPM medium, Relative growth score: 0.0056 PMID:22244311
- YDR426C: null, heterozygous diploid, competitive growth, turbidostat growth in FPM medium, Relative growth score: 0.0031 PMID:22244311
- YER135C: null, heterozygous diploid, competitive growth, conditions that mimic Phase II of a batch fermentation (equi PMID:24040173
- PDR12: null, heterozygous diploid, competitive growth, turbidostat growth in FPM medium, Relative growth score: 0.005 PMID:22244311
- COX5B (cytochrome c oxidase subunit Vb): null, heterozygous diploid, competitive growth, conditions that mimic Phase II of a batch fermentation (equi PMID:24040173
- PTM1: null, heterozygous diploid, competitive growth, turbidostat growth in FPM medium, Relative growth score: 0.0032 PMID:22244311
- BIK1: null, heterozygous diploid, competitive growth, turbidostat growth in FPM medium, Relative growth score: 0.0064 PMID:22244311
- TYR1 (prephenate dehydrogenase (NADP(+))): null, heterozygous diploid, competitive growth, turbidostat growth in FPM medium, Relative growth score: 0.0096 PMID:22244311
- BEM2: null, heterozygous diploid, competitive growth, conditions that mimic Phase II of a batch fermentation (equi PMID:24040173
- YJL119C: null, heterozygous diploid, competitive growth, conditions that mimic Phase II of a batch fermentation (equi PMID:24040173
- YEL023C: null, heterozygous diploid, competitive growth, turbidostat growth in FPM medium, Relative growth score: 0.0058 PMID:22244311
- ELO3 (fatty acid elongase ELO3): null, heterozygous diploid, competitive growth, turbidostat growth in FPM medium, Relative growth score: 0.0077 PMID:22244311
- SEC24: null, heterozygous diploid, competitive growth, turbidostat growth in FPM medium, Relative growth score: 0.0074 PMID:22244311
- TAF10: null, heterozygous diploid, competitive growth, turbidostat growth in FPM medium, Relative growth score: 0.0063 PMID:22244311; null, heterozygous diploid, competitive growth, conditions that mimic Phase II of a batch fermentation (equi PMID:24040173
- IRC13: null, heterozygous diploid, competitive growth, turbidostat growth in FPM medium, Relative growth score: 0.0087 PMID:22244311
- NOB1: null, heterozygous diploid, competitive growth, turbidostat growth in FPM medium, Relative growth score: 0.0054 PMID:22244311
- YGL081W: null, heterozygous diploid, competitive growth, conditions that mimic Phase II of a batch fermentation (equi PMID:24040173
- MRX12 (Mrx12p): null, heterozygous diploid, competitive growth, turbidostat growth in FPM medium, Relative growth score: 0.0049 PMID:22244311
- YBR225W: null, heterozygous diploid, competitive growth, turbidostat growth in FPM medium, Relative growth score: 0.01 PMID:22244311
- YBR182C-A: null, heterozygous diploid, competitive growth, conditions that mimic Phase II of a batch fermentation (equi PMID:24040173
- YLR297W: null, heterozygous diploid, competitive growth, conditions that mimic Phase I of a batch fermentation (equiv PMID:24040173
- PDC6: null, heterozygous diploid, competitive growth, turbidostat growth in FPM medium, Relative growth score: 0.0044 PMID:22244311
- SAP185: null, heterozygous diploid, competitive growth, conditions that mimic Phase I of a batch fermentation (equiv PMID:24040173
- HOB2: null, heterozygous diploid, competitive growth, turbidostat growth in FPM medium, Relative growth score: 0.008 PMID:22244311
- REX2: null, heterozygous diploid, competitive growth, turbidostat growth in FPM medium, Relative growth score: 0.0049 PMID:22244311
- SRV2: null, heterozygous diploid, competitive growth, turbidostat growth in FPM medium, Relative growth score: 0.0028 PMID:22244311
- DSD1: null, heterozygous diploid, competitive growth, turbidostat growth in FPM medium, Relative growth score: 0.0118 PMID:22244311
- BFA1: null, heterozygous diploid, competitive growth, turbidostat growth in FPM medium, Relative growth score: 0.0066 PMID:22244311
- NAM9: null, heterozygous diploid, competitive growth, turbidostat growth in FPM medium, Relative growth score: 0.0191 PMID:22244311
- NNT1: null, heterozygous diploid, competitive growth, turbidostat growth in FPM medium, Relative growth score: 0.0038 PMID:22244311
- YKL115C: null, heterozygous diploid, competitive growth, turbidostat growth in FPM medium, Relative growth score: 0.0052 PMID:22244311
- APD1: null, heterozygous diploid, competitive growth, turbidostat growth in FPM medium, Relative growth score: 0.0028 PMID:22244311
- PYC2: null, heterozygous diploid, competitive growth, turbidostat growth in FPM medium, Relative growth score: 0.004 PMID:22244311
- TAT1: null, heterozygous diploid, competitive growth, turbidostat growth in FPM medium, Relative growth score: 0.0026 PMID:22244311
- BTT1: null, heterozygous diploid, competitive growth, turbidostat growth in FPM medium, Relative growth score: 0.0061 PMID:22244311
- BMT5: null, heterozygous diploid, competitive growth, conditions that mimic Phase II of a batch fermentation (equi PMID:24040173
- MSH5 (MutS family protein MSH5): null, heterozygous diploid, competitive growth, conditions that mimic Phase II of a batch fermentation (equi PMID:24040173
- YAP3: null, heterozygous diploid, competitive growth, turbidostat growth in FPM medium, Relative growth score: 0.0107 PMID:22244311
- TAF9: null, heterozygous diploid, competitive growth, turbidostat growth in FPM medium, Relative growth score: 0.0036 PMID:22244311
- RAD5: null, heterozygous diploid, competitive growth, turbidostat growth in FPM medium, Relative growth score: 0.0029 PMID:22244311
- YPL073C: null, heterozygous diploid, competitive growth, turbidostat growth in FPM medium, Relative growth score: 0.0106 PMID:22244311
- GTB1: null, heterozygous diploid, competitive growth, turbidostat growth in FPM medium, Relative growth score: 0.0093 PMID:22244311
- AIR2: null, heterozygous diploid, competitive growth, turbidostat growth in FPM medium, Relative growth score: 0.006 PMID:22244311
- EPO1: null, heterozygous diploid, competitive growth, turbidostat growth in FPM medium, Relative growth score: 0.0103 PMID:22244311
- EFM4: null, heterozygous diploid, competitive growth, turbidostat growth in FPM medium, Relative growth score: 0.0111 PMID:22244311; null, heterozygous diploid, competitive growth, conditions that mimic Phase I of a batch fermentation (equiv PMID:24040173
- PMP3: null, heterozygous diploid, competitive growth, turbidostat growth in FPM medium, Relative growth score: 0.0062 PMID:22244311
- CTR9: null, heterozygous diploid, competitive growth, conditions that mimic Phase I of a batch fermentation (equiv PMID:24040173
- AZR1: null, heterozygous diploid, competitive growth, turbidostat growth in FPM medium, Relative growth score: 0.0075 PMID:22244311
- YDL032W: null, heterozygous diploid, competitive growth, turbidostat growth in FPM medium, Relative growth score: 0.0035 PMID:22244311
- NBP35 (Fe-S cluster-binding ATPase): null, heterozygous diploid, competitive growth, turbidostat growth in FPM medium, Relative growth score: 0.0062 PMID:22244311
- CDC11: null, heterozygous diploid, competitive growth, turbidostat growth in FPM medium, Relative growth score: 0.0025 PMID:22244311
- HHF1 (histone H4): null, heterozygous diploid, competitive growth, turbidostat growth in FPM medium, Relative growth score: 0.0049 PMID:22244311
- ACC1: null, heterozygous diploid, competitive growth, turbidostat growth in FPM medium, Relative growth score: 0.0055 PMID:22244311
- MLO127: null, heterozygous diploid, competitive growth, conditions that mimic Phase I of a batch fermentation (equiv PMID:24040173
- SAS4: null, heterozygous diploid, competitive growth, turbidostat growth in FPM medium, Relative growth score: 0.0027 PMID:22244311
- PGI1: null, heterozygous diploid, competitive growth, turbidostat growth in FPM medium, Relative growth score: 0.0037 PMID:22244311
- CCT6: null, heterozygous diploid, competitive growth, turbidostat growth in FPM medium, Relative growth score: 0.0061 PMID:22244311
- RTT102: null, heterozygous diploid, competitive growth, turbidostat growth in FPM medium, Relative growth score: 0.0046 PMID:22244311
- YDL094C: null, heterozygous diploid, competitive growth, turbidostat growth in FPM medium, Relative growth score: 0.0174 PMID:22244311
- GPB1: null, heterozygous diploid, competitive growth, turbidostat growth in FPM medium, Relative growth score: 0.0055 PMID:22244311
- POL3: null, heterozygous diploid, competitive growth, turbidostat growth in FPM medium, Relative growth score: 0.0044 PMID:22244311
- SEC15: null, heterozygous diploid, competitive growth, turbidostat growth in FPM medium, Relative growth score: 0.0043 PMID:22244311
- RTC4 (Rtc4p): null, heterozygous diploid, competitive growth, turbidostat growth in FPM medium, Relative growth score: 0.0058 PMID:22244311
- MRE11: null, heterozygous diploid, competitive growth, turbidostat growth in FPM medium, Relative growth score: 0.0037 PMID:22244311
- NGG1: null, heterozygous diploid, competitive growth, turbidostat growth in FPM medium, Relative growth score: 0.0071 PMID:22244311
- EAF7: null, heterozygous diploid, competitive growth, turbidostat growth in FPM medium, Relative growth score: 0.0048 PMID:22244311
- EAF1: null, heterozygous diploid, competitive growth, turbidostat growth in FPM medium, Relative growth score: 0.0039 PMID:22244311
- HOF1 (formin-binding protein HOF1): null, heterozygous diploid, competitive growth, conditions that mimic Phase I of a batch fermentation (equiv PMID:24040173
- NSR1: null, heterozygous diploid, competitive growth, turbidostat growth in FPM medium, Relative growth score: 0.0047 PMID:22244311
- RPL22B: null, heterozygous diploid, competitive growth, turbidostat growth in FPM medium, Relative growth score: 0.0042 PMID:22244311
- IME2: null, heterozygous diploid, competitive growth, conditions that mimic Phase II of a batch fermentation (equi PMID:24040173
- MRPL27: null, heterozygous diploid, competitive growth, conditions that mimic Phase I of a batch fermentation (equiv PMID:24040173
- IBD2: null, heterozygous diploid, competitive growth, turbidostat growth in FPM medium, Relative growth score: 0.0025 PMID:22244311
- RAD1: null, heterozygous diploid, competitive growth, turbidostat growth in FPM medium, Relative growth score: 0.0056 PMID:22244311
- RKM3: null, heterozygous diploid, competitive growth, turbidostat growth in FPM medium, Relative growth score: 0.0044 PMID:22244311
- ORC6: null, heterozygous diploid, competitive growth, turbidostat growth in FPM medium, Relative growth score: 0.0099 PMID:22244311
- IOC2: null, heterozygous diploid, competitive growth, turbidostat growth in FPM medium, Relative growth score: 0.0069 PMID:22244311
- BUD20 (Bud20p): null, heterozygous diploid, competitive growth, conditions that mimic Phase I of a batch fermentation (equiv PMID:24040173
- TPS1: null, heterozygous diploid, competitive growth, turbidostat growth in FPM medium, Relative growth score: 0.0188 PMID:22244311
- BYE1: null, heterozygous diploid, competitive growth, turbidostat growth in FPM medium, Relative growth score: 0.0031 PMID:22244311
- YPR071W: null, heterozygous diploid, competitive growth, turbidostat growth in FPM medium, Relative growth score: 0.0036 PMID:22244311
- EPT1: null, heterozygous diploid, competitive growth, turbidostat growth in FPM medium, Relative growth score: 0.0074 PMID:22244311
- SPC19: null, heterozygous diploid, competitive growth, turbidostat growth in FPM medium, Relative growth score: 0.0035 PMID:22244311
- CUP9: null, heterozygous diploid, competitive growth, conditions that mimic Phase II of a batch fermentation (equi PMID:24040173
- OMA1: null, heterozygous diploid, competitive growth, turbidostat growth in FPM medium, Relative growth score: 0.0036 PMID:22244311
- RGI2: null, heterozygous diploid, competitive growth, conditions that mimic Phase II of a batch fermentation (equi PMID:24040173
- YIH1: null, heterozygous diploid, competitive growth, conditions that mimic Phase I of a batch fermentation (equiv PMID:24040173
- DLD1: null, heterozygous diploid, competitive growth, turbidostat growth in FPM medium, Relative growth score: 0.0052 PMID:22244311
- SKG3: null, heterozygous diploid, competitive growth, turbidostat growth in FPM medium, Relative growth score: 0.0061 PMID:22244311
- SMD1: null, heterozygous diploid, competitive growth, turbidostat growth in FPM medium, Relative growth score: 0.0043 PMID:22244311
- TMA20: null, heterozygous diploid, competitive growth, turbidostat growth in FPM medium, Relative growth score: 0.0082 PMID:22244311
- MLH1: null, heterozygous diploid, competitive growth, turbidostat growth in FPM medium, Relative growth score: 0.0049 PMID:22244311
- SLD2: null, heterozygous diploid, competitive growth, turbidostat growth in FPM medium, Relative growth score: 0.0182 PMID:22244311
- HRD3: null, heterozygous diploid, competitive growth, conditions that mimic Phase II of a batch fermentation (equi PMID:24040173
- FUB1: null, heterozygous diploid, competitive growth, conditions that mimic Phase I of a batch fermentation (equiv PMID:24040173
- YPS6: null, heterozygous diploid, competitive growth, turbidostat growth in FPM medium, Relative growth score: 0.0069 PMID:22244311
- YIL141W: null, heterozygous diploid, competitive growth, conditions that mimic Phase II of a batch fermentation (equi PMID:24040173
- AGP1: null, heterozygous diploid, competitive growth, turbidostat growth in FPM medium, Relative growth score: 0.0073 PMID:22244311
- HOL1: null, heterozygous diploid, competitive growth, conditions that mimic Phase II of a batch fermentation (equi PMID:24040173
- YBL100C: null, heterozygous diploid, competitive growth, turbidostat growth in FPM medium, Relative growth score: 0.0041 PMID:22244311
- YLR294C: null, heterozygous diploid, competitive growth, turbidostat growth in FPM medium, Relative growth score: 0.0052 PMID:22244311
- APC1: null, heterozygous diploid, competitive growth, turbidostat growth in FPM medium, Relative growth score: 0.0083 PMID:22244311
- SRP101: null, heterozygous diploid, competitive growth, turbidostat growth in FPM medium, Relative growth score: 0.0108 PMID:22244311
- MAD1: null, heterozygous diploid, competitive growth, turbidostat growth in FPM medium, Relative growth score: 0.0046 PMID:22244311
- YPR1 (trifunctional aldehyde reductase/carbonyl reductase (NADPH)/glucose 1-dehydrogenase (NADP(+)) YPR1): null, heterozygous diploid, competitive growth, turbidostat growth in FPM medium, Relative growth score: 0.0075 PMID:22244311
- KIP3 (tubulin-dependent ATPase KIP3): null, heterozygous diploid, competitive growth, turbidostat growth in FPM medium, Relative growth score: 0.0028 PMID:22244311
- SHE4 (She4p): null, heterozygous diploid, competitive growth, turbidostat growth in FPM medium, Relative growth score: 0.0072 PMID:22244311
- TIF4632 (translation initiation factor eIF4G): null, heterozygous diploid, competitive growth, turbidostat growth in FPM medium, Relative growth score: 0.007 PMID:22244311
- NIC96: null, heterozygous diploid, competitive growth, turbidostat growth in FPM medium, Relative growth score: 0.0112 PMID:22244311
- SRL1: null, heterozygous diploid, competitive growth, turbidostat growth in FPM medium, Relative growth score: 0.0051 PMID:22244311
- SKT5: null, heterozygous diploid, competitive growth, conditions that mimic Phase II of a batch fermentation (equi PMID:24040173
- RPS30A (40S ribosomal protein eS30 RPS30A): null, heterozygous diploid, competitive growth, conditions that mimic Phase I of a batch fermentation (equiv PMID:24040173
- CHO2: null, heterozygous diploid, competitive growth, turbidostat growth in FPM medium, Relative growth score: 0.0116 PMID:22244311
- YTH1: null, heterozygous diploid, competitive growth, turbidostat growth in FPM medium, Relative growth score: 0.0025 PMID:22244311; null, heterozygous diploid, competitive growth, conditions that mimic Phase II of a batch fermentation (equi PMID:24040173
- FYV7: null, heterozygous diploid, competitive growth, turbidostat growth in FPM medium, Relative growth score: 0.0112 PMID:22244311
- YGL177W: null, heterozygous diploid, competitive growth, turbidostat growth in FPM medium, Relative growth score: 0.0035 PMID:22244311
- YBR284W: null, heterozygous diploid, competitive growth, conditions that mimic Phase I of a batch fermentation (equiv PMID:24040173
- STE14: null, heterozygous diploid, competitive growth, turbidostat growth in FPM medium, Relative growth score: 0.0094 PMID:22244311
- YGR073C: null, heterozygous diploid, competitive growth, turbidostat growth in FPM medium, Relative growth score: 0.0048 PMID:22244311
- AIM45: null, heterozygous diploid, competitive growth, turbidostat growth in FPM medium, Relative growth score: 0.004 PMID:22244311
- CFT2: null, heterozygous diploid, competitive growth, turbidostat growth in FPM medium, Relative growth score: 0.0062 PMID:22244311
- INA1: null, heterozygous diploid, competitive growth, turbidostat growth in FPM medium, Relative growth score: 0.0044 PMID:22244311
- PKP2: null, heterozygous diploid, competitive growth, conditions that mimic Phase II of a batch fermentation (equi PMID:24040173
- NUP1: null, heterozygous diploid, competitive growth, turbidostat growth in FPM medium, Relative growth score: 0.0055 PMID:22244311
- YLR123C: null, heterozygous diploid, competitive growth, turbidostat growth in FPM medium, Relative growth score: 0.0023 PMID:22244311
- COX14: null, heterozygous diploid, competitive growth, turbidostat growth in FPM medium, Relative growth score: 0.0039 PMID:22244311
- RPC17: null, heterozygous diploid, competitive growth, turbidostat growth in FPM medium, Relative growth score: 0.0034 PMID:22244311
- PSA1: null, heterozygous diploid, competitive growth, turbidostat growth in FPM medium, Relative growth score: 0.0042 PMID:22244311
- ARG82 (inositol polyphosphate multikinase): null, heterozygous diploid, competitive growth, turbidostat growth in FPM medium, Relative growth score: 0.0034 PMID:22244311
- IRC16: null, heterozygous diploid, competitive growth, turbidostat growth in FPM medium, Relative growth score: 0.0074 PMID:22244311
- GEP5: null, heterozygous diploid, competitive growth, turbidostat growth in FPM medium, Relative growth score: 0.003 PMID:22244311
- YCR006C (uncharacterized protein): null, heterozygous diploid, competitive growth, conditions that mimic Phase I of a batch fermentation (equiv PMID:24040173
- APC2: null, heterozygous diploid, competitive growth, turbidostat growth in FPM medium, Relative growth score: 0.004 PMID:22244311
- PRK1: null, heterozygous diploid, competitive growth, conditions that mimic Phase II of a batch fermentation (equi PMID:24040173
- CTS2: null, heterozygous diploid, competitive growth, turbidostat growth in FPM medium, Relative growth score: 0.0056 PMID:22244311
- STV1: null, heterozygous diploid, competitive growth, turbidostat growth in FPM medium, Relative growth score: 0.0049 PMID:22244311; null, heterozygous diploid, competitive growth, conditions that mimic Phase II of a batch fermentation (equi PMID:24040173
- NRD1: null, heterozygous diploid, competitive growth, conditions that mimic Phase II of a batch fermentation (equi PMID:24040173
- YBR224W: null, heterozygous diploid, competitive growth, turbidostat growth in FPM medium, Relative growth score: 0.0081 PMID:22244311
- EDC2: null, heterozygous diploid, competitive growth, turbidostat growth in FPM medium, Relative growth score: 0.0023 PMID:22244311
- YNL018C: null, heterozygous diploid, competitive growth, turbidostat growth in FPM medium, Relative growth score: 0.0048 PMID:22244311
- MTO1: null, heterozygous diploid, competitive growth, turbidostat growth in FPM medium, Relative growth score: 0.0067 PMID:22244311
- RTT103: null, heterozygous diploid, competitive growth, turbidostat growth in FPM medium, Relative growth score: 0.0027 PMID:22244311
- ZRG8: null, heterozygous diploid, competitive growth, turbidostat growth in FPM medium, Relative growth score: 0.0026 PMID:22244311
- CDC6: null, heterozygous diploid, competitive growth, turbidostat growth in FPM medium, Relative growth score: 0.0053 PMID:22244311
- NUF2 (kinetochore-associated Ndc80 complex subunit NUF2): null, heterozygous diploid, competitive growth, turbidostat growth in FPM medium, Relative growth score: 0.0114 PMID:22244311
- WHI2: null, heterozygous diploid, competitive growth, conditions that mimic Phase I of a batch fermentation (equiv PMID:24040173
- DOT5: null, heterozygous diploid, competitive growth, turbidostat growth in FPM medium, Relative growth score: 0.0028 PMID:22244311
- MRP35: null, heterozygous diploid, competitive growth, turbidostat growth in FPM medium, Relative growth score: 0.0042 PMID:22244311
- MNN1: null, heterozygous diploid, competitive growth, turbidostat growth in FPM medium, Relative growth score: 0.0044 PMID:22244311
- YGR054W: null, heterozygous diploid, competitive growth, turbidostat growth in FPM medium, Relative growth score: 0.0114 PMID:22244311
- RIM1: null, heterozygous diploid, competitive growth, conditions that mimic Phase II of a batch fermentation (equi PMID:24040173
- PBP4: null, heterozygous diploid, competitive growth, turbidostat growth in FPM medium, Relative growth score: 0.0037 PMID:22244311
- TOD6: null, heterozygous diploid, competitive growth, conditions that mimic Phase II of a batch fermentation (equi PMID:24040173
- THP2: null, heterozygous diploid, competitive growth, turbidostat growth in FPM medium, Relative growth score: 0.009 PMID:22244311
- MHR1: null, heterozygous diploid, competitive growth, turbidostat growth in FPM medium, Relative growth score: 0.0032 PMID:22244311
- DUG2: null, heterozygous diploid, competitive growth, conditions that mimic Phase I of a batch fermentation (equiv PMID:24040173
- CRC1: null, heterozygous diploid, competitive growth, turbidostat growth in FPM medium, Relative growth score: 0.0119 PMID:22244311
- DAL1: null, heterozygous diploid, competitive growth, turbidostat growth in FPM medium, Relative growth score: 0.0038 PMID:22244311
- TIM13: null, heterozygous diploid, competitive growth, turbidostat growth in FPM medium, Relative growth score: 0.0045 PMID:22244311
- DCP1: null, heterozygous diploid, competitive growth, turbidostat growth in FPM medium, Relative growth score: 0.0078 PMID:22244311
- YGR051C: null, heterozygous diploid, competitive growth, turbidostat growth in FPM medium, Relative growth score: 0.0038 PMID:22244311
